L-arginine transmembrane export from vacuole
Candida dubliniensis CD36, Gene Ontology annotations

The directed movement of L-arginine out of the vacuole, across the vacuolar membrane.

Identifier: GO:1990818
Parent terms: is a amino acid transmembrane export from vacuole; is a L-arginine transmembrane transport
Aspect: biological process
Evidence codes: IEA electronic annotation

Genes annotated directly (1):
- AVT4 (Avt4p): acts upstream of or within, IEA
